exudative vitreoretinopathy 6
Rattus norvegicus, Rat Genome Database disease ontology annotations

An exudative vitreoretinopathy that has material basis in heterozygous mutation in the ZNF408 gene on chromosome 11p11.2.

Identifier: DOID:0111410
Synonyms: EVR6
Parent terms: is a exudative vitreoretinopathy; is a autosomal dominant disease
Evidence codes: ISO sequence orthology

Genes annotated directly (1):
- Znf408 (zinc finger protein 408): ISO from OMIM; ISO from ClinVar PMID:25741868
